congenital generalized lipodystrophy type 2
Rattus norvegicus, Rat Genome Database disease ontology annotations

A congenital generalized lipodystrophy that has material basis in an autosomal recessive mutation of BSCL2 on chromosome 11q12.3.

Identifier: DOID:0111136
Synonyms: Berardinelli-Seip congenital lipodystrophy type 2; Berardinelli-Seip syndrome; Berardinelli-Seip syndrome type 2; Brunzell syndrome BSCL2-related; CGL2; total lipodystrophy and acromegaloid gigantism
Parent terms: is a congenital generalized lipodystrophy
Evidence codes: ISO sequence orthology; ISS sequence or structural similarity

Genes annotated directly (3):
- Actl6b (actin-like 6B): ISO from ClinVar PMID:25741868
- Bscl2 (BSCL2 lipid droplet biogenesis associated, seipin): ISO from OMIM; ISS from MouseDO
- Pparg (peroxisome proliferator-activated receptor gamma): ISS from MouseDO
